# KLF15 (KLF transcription factor 15)

Organism: Homo sapiens
Source: ChEA3 tissue library, breast
Content: genes co-expressed with the factor in samples of this tissue

Co-expressed genes (300):
TSPY11P SHROOM2P1 RP11-89M20.1 SNRPCP18 ABCF2P2 NIP7P1 RP11-200A13.3 Z95114.7 BUB1P1 AC007967.2 ST6GALNAC2P1 AC099799.1 RP11-488I4.2 RP11-529J17.1 AC104073.1 SLC25A51P1 OR2B3 OR2T12 MTND1P17 DUX4L13 AC090018.1 TRAV37 OR52J1P CSHL1 RP11-289I10.3
SLC20A1P1 XXBAC-BPG111L9.8 RP1-225L15.1 RP5-964H19.4 RP5-1136G13.1 IGHVII-23-1 E2F3P2 MTND4P28 NUDT3 ICA1L REG3G AC010086.1 EVX1 RP11-640A1.4 CICP18 AJ239321.3 OR1I1 SLC28A2 TSPY3 DEFB119 RP3-431C21.1 VPS50 S1PR3 PLEKHJ1 HNRNPCP9
RP1-81D8.5 RP11-361M10.4 VENTX CTD-2335L22.6 TTPAL AL132640.1 SLC2A14 C20orf173 ADCY9 PSKH2 PTPN22 SRMP1 RAG2 PRELID3BP4 IGKV2D-36 GOLGA6L22 SUN5 AP3B2 OR4X1 USP17L10 TTLL9 AC073657.1 RP11-52M17.1 AQP12B HMG20A
ZNF226 BSNDP3 OR8K4P FABP5P12 FAM197Y9 CATSPER2 TMEM130 SAMD13 CTD-2218K11.3 SFXN5 OSBPL10 PRNT NOL8P1 RP11-442P12.2 TSPY20P TRIM60P3Y POM121L3P ZNF485 HMOX2 PYHIN1 AC005086.3 EIF1AD MALL OR7E117P RBMY2QP
RP11-569H17.1 USP9YP9 RP11-712C7.2 UGT2A1 NOX5 TXNDC8 TRIM64B MRPL42 AC137675.1 FAM197Y7 CTC-258N23.3 AC007347.1 RAB11AP1 LGR6 IFNL4 OR10H4 MIDEAS RP11-209M4.1 NUGGC ADAM3A SLC6A20 PTMAP6 GYG2P1 UAP1L1 USP29
RP11-726G23.8 OFD1P1Y CTA-125H2.3 PRND CRELD2 NOS2P4 AL023875.1 ZP2 AC006160.8 POU5F1P5 ADGRE4P PPP5D1P ZFR2 RP11-722G7.1 ITGB3BP RP11-22K10.1 HTR3B ZSWIM1 SPCS1 CNEP1R1 OR7E21P SPATA31D4 LYRM7 APOBEC3AP1 SLC24A4
NEK2P4 NPAP1P3 SLC26A8 EFCAB12 PRYP5 CRTAM SSU72L2 MEI1 AC005176.1 CTD-3187F8.15 ZNF500 OR7E102P ADGRD2 FITM1 OR4C4P CD28 LRRC36 LILRA2 RP11-262D11.2 ZNF90P3 RP11-492C2.1 CTLA4 CCDC182 SRL GOLGA2P11
GRM7 IGLON5 VN1R2 SERTAD4BP SLC6A5 RP11-536C10.2 NPAP1 RP11-368J21.3 AKAP6 LACTBL1 CTD-2516K3.3 NAT16 CYSLTR2 FBXO9 MATN1 FTHL18P RP11-484L7.2 ACSM2B DNM1P47 CCR8 TSPY8 SELENOV TRBV5-7 ZSCAN10 MTND6P8
HNRNPRP2 EEF1A1P22 MGAT4C ATP5PD CTD-2206N4.1 ASB4 OR8I1P ASB18 GPR137C LRRC30 ABCB10P4 ANGPT4 ARL11 ADGRD1 HEATR5A WIPI1 SLC7A14 OFD1P11Y FASLG WDR31 COL28A1 DHODH RAD9B ST18 VWA3B
AE000660.4 C2orf92 MYLK4 GOLGA8S RP11-716D19.1 TIAM2 ABCC6 SPAG7 SULT1C2 USP17L13 PGPEP1 AE000660.21 TEX35 RP11-111M22.2 GSG1 RP11-97N10.1 SMCO1 ONECUT3 ACSL6 C1QTNF9 RP11-178H8.3 ZNF891 XKR7 CTB-159G17.4 ZFPM2
CLNK DNAJC5B C16orf89 TCF23 RCBTB2P1 ICE2P1 RP11-484M3.5 RP3-393P12.1 LPAL2 DYNLL1P5 CYCSP26 CUBN LINC02898 TSPY15P PXYLP1 SLC3A1 TMEM232 ZNF850 PLK3 RP11-52B19.10 TTPA XKR9 SLC22A9 VENTXP6 HLA-L
AP4S1 RP11-483G21.3 OR4F13P FIGLA GABRA4 C4BPB OR7E94P LRMDA ZNF530 RP11-693N9.2 ALPK1 PRKY CTC-280C13.1 IL12B PCDHA4 BCLAF1P1 KIAA0408 VENTXP4 RP11-626K17.2 IL12RB1 DACT3 DNAL1 SIGLEC10 DDX25 ABRAXAS1
